Parkia platycephala: curated Gene Ontology annotations
Source: UniProt-GOA
Evidence codes: IDA direct assay

heterophilic cell-cell adhesion (biological process, GO:0007157)
- P83304 (Mannose/glucose-specific lectin): involved in, IDA PMID:11065272

D-glucose binding (molecular function, GO:0005536)
- P83304: enables, IDA PMID:11065272

D-mannose binding (molecular function, GO:0005537)
- P83304: enables, IDA PMID:11065272
